# Spinocerebellar Ataxia 17

Organism: Homo sapiens
Source: Comparative Toxicogenomics Database

Marker or mechanism genes (9):
- ATP5F1B (ATP synthase F1 subunit beta): PMID 24413982
- HMOX1 (heme oxygenase 1): PMID 24413982
- HSPA5 (heat shock protein family A (Hsp70) member 5): PMID 24413982
- HSPA8 (heat shock protein family A (Hsp70) member 8): PMID 24413982
- HYOU1 (hypoxia up-regulated 1): PMID 24413982
- NQO1 (NAD(P)H quinone dehydrogenase 1): PMID 24413982
- P4HB (prolyl 4-hydroxylase subunit beta): PMID 24413982
- PDIA3 (protein disulfide isomerase family A member 3): PMID 24413982
- TBP (TATA-box binding protein): OMIM 607136

Identifier: MESH:C564616
